# keratinocyte differentiation

Organism: Rattus norvegicus
Source: Gene Ontology annotations
Aspect: biological process
Evidence codes: IBA biological aspect of ancestor; IEA electronic annotation; IMP mutant phenotype; ISO sequence orthology; ISS sequence or structural similarity

The process in which a relatively unspecialized cell acquires specialized features of a keratinocyte.

Genes annotated directly (14):
- Asah1 (N-acylsphingosine amidohydrolase 1): involved in, ISS; ISO
- Casp3 (caspase 3): acts upstream of or within, ISO | involved in, IBA
- Foxn1 (forkhead box N1): acts upstream of or within, ISO | involved in, IMP PMID:8790387
- Krt10 (keratin 10): involved in, IBA; ISO
- Krt14 (keratin 14): involved in, IBA
- Lats1 (large tumor suppressor kinase 1): acts upstream of or within, ISO | involved in, IEA
- Lats2 (large tumor suppressor kinase 2): acts upstream of or within, ISO | involved in, IEA
- Med1 (mediator complex subunit 1): involved in, ISS; IEA; ISO
- Pou2f3 (POU class 2 homeobox 3): acts upstream of or within, ISO | involved in, IEA; ISO
- Ppp3ca (protein phosphatase 3 catalytic subunit alpha): involved in, ISS; ISO
- St14 (ST14 transmembrane serine protease matriptase): involved in, IBA; ISO
- Tgm1 (transglutaminase 1): involved in, IBA; ISO
- Tgm3 (transglutaminase 3): involved in, IBA; IEA; ISO
- Ugcg (UDP-glucose ceramide glucosyltransferase): involved in, ISS; IEA; ISO

Genes annotated directly: acts upstream of or within, ISO (19):
- Yap1 (Yes1 associated transcriptional regulator)
- Cdkn1a (cyclin-dependent kinase inhibitor 1A)
- Smarca4 (SWI/SNF related BAF chromatin remodeling complex subunit ATPase 4)
- Pax6 (paired box 6)
- Intu (inturned planar cell polarity protein)
- Tsg101 (tumor susceptibility 101)
- Sfn (stratifin)
- Abca12 (ATP binding cassette subfamily A member 12)
- Irf6 (interferon regulatory factor 6)
- Sav1 (salvador family WW domain containing protein 1)
- Madcam1 (mucosal vascular addressin cell adhesion molecule 1)
- Pou3f1 (POU class 3 homeobox 1)
- Stk4 (serine/threonine kinase 4)
- Cdkn2a (cyclin-dependent kinase inhibitor 2A)
- Rbpj (recombination signal binding protein for immunoglobulin kappa J region)
- Map2k1 (mitogen activated protein kinase kinase 1)
- Dsg4 (desmoglein 4)
- Tp63 (tumor protein p63)
- Notch1 (notch receptor 1)

Genes annotated directly: involved in, ISO (18):
Acer1 Adam9 Akr1c3 Anxa1 Bcr Cers3 Clic4 Csta Grhl2 Il17a Krt16 Loricrin Plec Pnpla1 Scel Sprr1a Sprr1b Wnt5a

Genes annotated directly: involved in, IEA; ISO (10):
Dsp Epha2 Evpl Ivl Mafb Nfkbiz Opn3 Slc39a2 Txnip Wnt16

Further genes annotated to more specific terms (44):
AABR07001416.1, AABR07033579.3, Bcl11b, Casp14, Cdh3, Cdsn, Cyp26b1, Dnase1l2, Exph5, Flg, Flnb, Fosl2, Ift22, Ift27, Ift74, Il1a, Kdf1, Krt1, Krt17, Krt2, Krt4, Krt5, Krt6a, Krt6c, Krt7,
Krt72, Krt73, Krt75, Krt77, Krt78, Krt80, Krt82, Krt84, Krt90, Krtap6-5, LOC102553726, LOC120093742, Palld, Psap, Sharpin, Sprr2a2, Tfap2a, Tfap2c, Tmem79

Identifier: GO:0030216
Synonyms: keratinocyte cell differentiation
Parent terms: is a epidermal cell differentiation; part of skin development
Child terms with annotated genes: keratinocyte development (19); keratinization (37)
